Organism: Mus musculus
Source: PathWhiz, Enrichment Map gene sets
Note: members projected from human orthologs

Genes (25):
Adra1a, Atp1a1, Atp1a2, Atp1a3, Atp1b1, Atp1b2, Atp1b3, Cacna1a, Cacna2d2, Cacnb1, Chrna4, Chrnb2, Drd1, Grin1, Grin2a, Htr1a, Kcnd2, Oprm1, Pcsk2, Pomc, Scn10a, Scn1b, Slc6a2, Slc6a3, Slc6a4

Pathway: Mepivacaine Action Pathway
Identifier: PW000405
